Organism: Rattus norvegicus
Source: Rat Genome Database disease ontology annotations (part 3 of 4)
Further genes annotated only to more specific terms: 3680
Evidence codes: ISO sequence orthology

Genes annotated directly, continued:
- Mbd5: ISO from ClinVar PMID:17847001
- Mboat7: ISO from ClinVar PMID:25741868
- Mbtps1 (membrane-bound transcription factor peptidase, site 1): ISO from ClinVar PMID:28492532
- Mbtps2: ISO from ClinVar PMID:25741868
- Mc2r: ISO from ClinVar PMID:25741868
- Mccc1: ISO from ClinVar PMID:10485305; ISO from ClinVar PMID:16010683
- Mccc2: ISO from ClinVar PMID:25741868
- Mcee (methylmalonyl CoA epimerase): ISO from ClinVar PMID:25741868
- Mcidas: ISO from ClinVar PMID:28492532
- Mcm3ap: ISO from ClinVar PMID:25741868
- Mcm9: ISO from ClinVar PMID:25741868
- Mcoln1: ISO from ClinVar PMID:10973263
- Mcph1: ISO from ClinVar PMID:18414213
- Mctp2: ISO from ClinVar PMID:25741868
- Mdh2: ISO from ClinVar PMID:25741868
- Mecom: ISO from ClinVar PMID:25741868
- Mecp2: ISO from ClinVar PMID:10508514
- Mecr: ISO from ClinVar PMID:25741868
- Med12: ISO from ClinVar PMID:10405444
- Med12l: ISO from ClinVar PMID:25741868
- Med13: ISO from ClinVar PMID:25741868
- Med13l: ISO from ClinVar PMID:12738880
- Med17: ISO from ClinVar PMID:25741868
- Med23: ISO from ClinVar PMID:25741868
- Med25: ISO from ClinVar PMID:25741868
- Med27: ISO from ClinVar PMID:25741868
- Mef2c: ISO from ClinVar PMID:18414213; ISO from ClinVar PMID:22498567
- Mefv (MEFV innate immunity regulator, pyrin): ISO from ClinVar PMID:10090880
- Megf10: ISO from ClinVar PMID:25741868
- Megf8: ISO from ClinVar PMID:25741868
- Meis2: ISO from ClinVar PMID:25741868
- Mettl23: ISO from ClinVar PMID:25741868
- Mff: ISO from ClinVar PMID:25741868
- Mfn2: ISO from ClinVar PMID:12527753
- Mfsd2a: ISO from ClinVar PMID:17576681
- Mfsd8: ISO from ClinVar PMID:17564970
- Mgat2: ISO from ClinVar PMID:25741868
- Mgme1: ISO from ClinVar PMID:25741868
- Mib1: ISO from ClinVar PMID:25741868
- Micos13: ISO from ClinVar PMID:25954003
- Micu1: ISO from ClinVar PMID:24336167
- Mid1: ISO from ClinVar PMID:25741868
- Mipep: ISO from ClinVar PMID:24033266
- Mkks: ISO from ClinVar PMID:25741868
- Mks1 (MKS transition zone complex subunit 1): ISO from ClinVar PMID:16415886
- Mlc1: ISO from ClinVar PMID:25741868
- Mlph: ISO from ClinVar PMID:28492532
- Mlycd: ISO from ClinVar PMID:25741868
- Mmaa: ISO from ClinVar PMID:25741868
- Mmab: ISO from ClinVar PMID:23707710
- Mmachc: ISO from ClinVar PMID:11261516
- Mme: ISO from ClinVar PMID:25741868
- Mmp14: ISO from ClinVar PMID:28492532
- Mmp2: ISO from ClinVar PMID:28492532
- Mmp20: ISO from ClinVar PMID:15744043
- Mn1: ISO from ClinVar PMID:25741868
- Mnx1: ISO from ClinVar PMID:25741868
- Mocs1: ISO from ClinVar PMID:17576681
- Mocs2: ISO from ClinVar PMID:25741868
- Mogs: ISO from ClinVar PMID:25741868
- Morc2: ISO from ClinVar PMID:17576681
- Mpdu1: ISO from ClinVar PMID:28492532
- Mpdz: ISO from ClinVar PMID:16199547
- Mpi: ISO from ClinVar PMID:28492532
- Mpl: ISO from ClinVar PMID:25741868
- Mplkip: ISO from ClinVar PMID:28492532
- Mpz: ISO from ClinVar PMID:10071056
- Mpzl2: ISO from ClinVar PMID:38197511
- Mrap: ISO from ClinVar PMID:34174832
- Mras: ISO from ClinVar PMID:25741868
- Mrpl44: ISO from ClinVar PMID:25741868
- Mrps22: ISO from ClinVar PMID:25741868
- Mrps34: ISO from ClinVar PMID:28492532
- Msl3: ISO from ClinVar PMID:16227571
- Msn (moesin): ISO from ClinVar PMID:28492532
- Msrb3: ISO from ClinVar PMID:24033266
- Msto1: ISO from ClinVar PMID:25741868
- Msx1: ISO from ClinVar PMID:28492532
- Msx2: ISO from ClinVar PMID:28492532
- Mtfmt: ISO from ClinVar PMID:21907147
- Mthfd1: ISO from ClinVar PMID:28492532
- Mthfr (methylenetetrahydrofolate reductase): ISO from ClinVar PMID:25741868
- Mtm1: ISO from ClinVar PMID:28492532
- Mtmr2: ISO from ClinVar PMID:12668758
- Mto1: ISO from ClinVar PMID:22608499
- Mtor: ISO from ClinVar PMID:17360675
- Mtpap: ISO from ClinVar PMID:25741868
- Mtr: ISO from ClinVar PMID:12068375
- Mtrr: ISO from ClinVar PMID:25741868
- Mttp: ISO from ClinVar PMID:25741868
- Muc1: ISO from ClinVar PMID:25741868
- Mug6: ISO from ClinVar PMID:25741868
- Musk: ISO from ClinVar PMID:25741868
- Mvk: ISO from ClinVar PMID:10369261
- Mybpc1: ISO from ClinVar PMID:25741868
- Mycn: ISO from ClinVar PMID:15821734
- Myd88: ISO from ClinVar PMID:28492532
- Myh10: ISO from ClinVar PMID:25741868
- Myh11 (myosin heavy chain 11): ISO from ClinVar PMID:12515542
- Myh14: ISO from ClinVar PMID:24033266
- Myh2: ISO from ClinVar PMID:25741868
- Myh3: ISO from ClinVar PMID:25741868
- Myh7: ISO from ClinVar PMID:28492532
- Myh9 (myosin, heavy chain 9): ISO from ClinVar PMID:24033266
- Myo15a: ISO from ClinVar PMID:15654330
- Myo18b: ISO from ClinVar PMID:25741868
- Myo1e: ISO from ClinVar PMID:25741868
- Myo3a: ISO from ClinVar PMID:24033266
- Myo5a: ISO from ClinVar PMID:25741868
- Myo5b: ISO from ClinVar PMID:25741868
- Myo6: ISO from ClinVar PMID:18212818
- Myo7a: ISO from ClinVar PMID:15300860
- Myo9a: ISO from ClinVar PMID:25741868
- Myorg: ISO from ClinVar PMID:25741868
- Myrf: ISO from ClinVar PMID:25741868
- Mysm1: ISO from ClinVar PMID:28492532
- Myt1l: ISO from ClinVar PMID:25741868
- Naa10: ISO from ClinVar PMID:25741868
- Naa15 (N(alpha)-acetyltransferase 15, NatA auxiliary subunit): ISO from ClinVar PMID:25741868
- Nacc1: ISO from ClinVar PMID:25741868
- Nadk2: ISO from ClinVar PMID:28492532
- Nadsyn1: ISO from ClinVar PMID:25741868
- Naga: ISO from ClinVar PMID:11251574; ISO from ClinVar PMID:28492532
- Naglu: ISO from ClinVar PMID:25741868
- Nags: ISO from ClinVar PMID:12594532
- Nalcn: ISO from ClinVar PMID:17576681
- Nars2: ISO from ClinVar PMID:25741868
- Naxd: ISO from ClinVar PMID:25741868
- Naxe: ISO from ClinVar PMID:28492532
- Nbas: ISO from ClinVar PMID:25741868
- Nbea: ISO from ClinVar PMID:25741868
- Nbeal2: ISO from ClinVar PMID:25741868
- Ncstn: ISO from ClinVar PMID:28492532
- Nde1: ISO from ClinVar PMID:25741868
- Ndrg1: ISO from ClinVar PMID:12872253
- Ndst1: ISO from ClinVar PMID:25741868
- Ndufa10: ISO from ClinVar PMID:25741868
- Ndufa12: ISO from ClinVar PMID:28492532
- Ndufa13: ISO from ClinVar PMID:28492532
- Ndufa6: ISO from ClinVar PMID:30245030
- Ndufa9: ISO from ClinVar PMID:17576681
- Ndufaf2: ISO from ClinVar PMID:16200211
- Ndufaf3: ISO from ClinVar PMID:25741868
- Ndufaf4: ISO from ClinVar PMID:28492532
- Ndufaf5: ISO from ClinVar PMID:25741868
- Ndufaf6: ISO from ClinVar PMID:25741868
- Ndufb11: ISO from ClinVar PMID:28492532
- Ndufb3: ISO from ClinVar PMID:22277967
- Ndufb8: ISO from ClinVar PMID:28492532
- Ndufs1: ISO from ClinVar PMID:25741868
- Ndufs2: ISO from ClinVar PMID:25741868
- Ndufs3: ISO from ClinVar PMID:28492532
- Ndufs4: ISO from ClinVar PMID:11165261
- Ndufs6: ISO from ClinVar PMID:15372108
- Ndufs7: ISO from ClinVar PMID:25741868
- Ndufs8: ISO from ClinVar PMID:25741868
- Ndufv1: ISO from ClinVar PMID:10080174
- Ndufv2 (NADH:ubiquinone oxidoreductase core subunit V2): ISO from ClinVar PMID:25741868
- Neb: ISO from ClinVar PMID:24033266
- Necap1: ISO from ClinVar PMID:28492532
- Nectin4: ISO from ClinVar PMID:28492532
- Nedd4l (NEDD4 like E3 ubiquitin protein ligase): ISO from ClinVar PMID:25741868
- Nefh: ISO from ClinVar PMID:17576681
- Nefl: ISO from ClinVar PMID:12566280
- Nek1: ISO from ClinVar PMID:28492532
- Nek8: ISO from ClinVar PMID:25741868
- Nek9: ISO from ClinVar PMID:25741868
- Nemf: ISO from ClinVar PMID:25741868
- Neu1: ISO from ClinVar PMID:17576681
- Neurod1: ISO from ClinVar PMID:25741868
- Neurod2: ISO from ClinVar PMID:34188164
- Neurog3: ISO from ClinVar PMID:25741868
- Nexmif: ISO from ClinVar PMID:25741868
- Nf1: ISO from ClinVar PMID:10678181
- Nfasc: ISO from ClinVar PMID:25741868
- Nfia: ISO from ClinVar PMID:1618796
- Nfix: ISO from ClinVar PMID:20673863
- Nfkb1: ISO from ClinVar PMID:25741868
- Nfkb2: ISO from ClinVar PMID:25741868
- Nfkbia: ISO from ClinVar PMID:28492532
- Nfu1: ISO from ClinVar PMID:25741868
- Ngly1: ISO from ClinVar PMID:24651605
- Nhej1: ISO from ClinVar PMID:28492532
- Nherf1 (NHERF family PDZ scaffold protein 1): ISO from ClinVar PMID:28492532
- Nhlrc1: ISO from ClinVar PMID:12958597
- Nhlrc2: ISO from ClinVar PMID:25741868
- Nhs: ISO from ClinVar PMID:14564667
- Nipa1: ISO from ClinVar PMID:28492532
- Nipal4: ISO from ClinVar PMID:28492532
- Nipbl: ISO from ClinVar PMID:15146185
- Nkap: ISO from ClinVar PMID:25741868
- Nkx2-6: ISO from ClinVar PMID:25741868
- Nkx3-2: ISO from ClinVar PMID:28492532
- Nkx6-2: ISO from ClinVar PMID:25741868
- Nlgn1: ISO from ClinVar PMID:25741868
- Nlgn3: ISO from ClinVar PMID:23849776
- Nlrc4: ISO from ClinVar PMID:28492532
- Nlrp12: ISO from ClinVar PMID:25741868
- Nlrp1a: ISO from ClinVar PMID:25741868
- Nlrp3: ISO from ClinVar PMID:21058222
- Nmnat1: ISO from ClinVar PMID:20301475
- Nnt: ISO from ClinVar PMID:28492532
- Nobox: ISO from ClinVar PMID:25741868
- Nod2: ISO from ClinVar PMID:16199547
- Nodal: ISO from ClinVar PMID:19064609
- Nog: ISO from ClinVar PMID:16532400
- Nono: ISO from ClinVar PMID:22416126
- Notch1: ISO from ClinVar PMID:18660822
- Notch2: ISO from ClinVar PMID:22209762
- Notch3: ISO from ClinVar PMID:19539236
- Nova2: ISO from ClinVar PMID:25741868
- Npc1: ISO from ClinVar PMID:10521290
- Npc2: ISO from ClinVar PMID:24386122
- Nphp1: ISO from ClinVar PMID:25741868
- Nphp4: ISO from ClinVar PMID:25741868
- Nphs2: ISO from ClinVar PMID:11805166
- Npr2: ISO from ClinVar PMID:15146390
- Npr3: ISO from ClinVar PMID:28492532
- Nprl2: ISO from ClinVar PMID:25741868
- Nprl3 (NPR3-like, GATOR1 complex subunit): ISO from ClinVar PMID:16199547
- Nr0b1: ISO from ClinVar PMID:25741868
- Nr2e3: ISO from ClinVar PMID:25741868
- Nr2f1: ISO from ClinVar PMID:28492532
- Nr2f2: ISO from ClinVar PMID:28492532
- Nr3c1: ISO from ClinVar PMID:25741868
- Nr3c2: ISO from ClinVar PMID:16972228
- Nr4a2: ISO from ClinVar PMID:25741868
- Nrap: ISO from ClinVar PMID:25741868
- Nrcam: ISO from ClinVar PMID:25741868
- Nrip1: ISO from ClinVar PMID:25741868
- Nrl (neural retina leucine zipper): ISO from ClinVar PMID:28492532
- Nrros: ISO from ClinVar PMID:25741868
- Nrxn1: ISO from ClinVar PMID:17034946
- Nsd1: ISO from ClinVar PMID:11226167
- Nsd2: ISO from ClinVar PMID:25188243
- Nsdhl: ISO from ClinVar PMID:25741868
- Nsun2: ISO from ClinVar PMID:17120046; ISO from ClinVar PMID:22541559
- Nsun3 (NOP2/Sun RNA methyltransferase 3): ISO from ClinVar PMID:28492532
- Nt5c2: ISO from ClinVar PMID:28492532
- Ntrk1: ISO from ClinVar PMID:10330344
- Ntrk2: ISO from ClinVar PMID:28492532
- Nubpl: ISO from ClinVar PMID:20818383
- Nup107: ISO from ClinVar PMID:25741868
- Nup93: ISO from ClinVar PMID:25741868
- Nus1: ISO from ClinVar PMID:28492532
- Nxf7: ISO from ClinVar PMID:28106320
- Nyx: ISO from ClinVar PMID:28492532
- Oat: ISO from ClinVar PMID:28492532
- Obsl1: ISO from ClinVar PMID:28492532
- Oca2: ISO from ClinVar PMID:10649493
- Ocln: ISO from ClinVar PMID:28386946
- Odad3: ISO from ClinVar PMID:25192045
- Odc1: ISO from ClinVar PMID:30475435
- Ogdhl (oxoglutarate dehydrogenase L): ISO from ClinVar PMID:25741868
- Ogt (O-linked N-acetylglucosamine (GlcNAc) transferase): ISO from ClinVar PMID:12724313
- Olig2: ISO from ClinVar PMID:11337472
- Opa1: ISO from ClinVar PMID:14961560
- Opa3: ISO from ClinVar PMID:28492532
- Ophn1: ISO from ClinVar PMID:10818214
- Optn (optineurin): ISO from ClinVar PMID:11834836
- Orc1: ISO from ClinVar PMID:16199547
- Orc4: ISO from ClinVar PMID:28492532
- Osbpl2: ISO from ClinVar PMID:28492532
- Osgep: ISO from ClinVar PMID:16199547
- Ostm1: ISO from ClinVar PMID:28492532
- Otc: ISO from ClinVar PMID:10799432
- Otoa: ISO from ClinVar PMID:25741868
- Otof: ISO from ClinVar PMID:24033266
- Otogl: ISO from ClinVar PMID:16199547
- Otud5: ISO from ClinVar PMID:25741868
- Otx2: ISO from ClinVar PMID:15846561
- Oxct1: ISO from ClinVar PMID:25741868
- Oxr1: ISO from ClinVar PMID:25741868
- P3h1 (prolyl 3-hydroxylase 1): ISO from ClinVar PMID:25741868
- P3h2 (prolyl 3-hydroxylase 2): ISO from ClinVar PMID:28492532
- P4hb: ISO from ClinVar PMID:28492532
- Pacs1 (phosphofurin acidic cluster sorting protein 1): ISO from ClinVar PMID:25741868
- Pacs2: ISO from ClinVar PMID:16199547
- Padi3: ISO from ClinVar PMID:25741868
- Pafah1b1: ISO from ClinVar PMID:10583396
- Pah: ISO from ClinVar PMID:10196714
- Pak1: ISO from ClinVar PMID:10975528
- Pak3 (p21 (RAC1) activated kinase 3): ISO from ClinVar PMID:24556213
- Palld: ISO from ClinVar PMID:25741868
- Pank2 (pantothenate kinase 2): ISO from ClinVar PMID:23634310
- Papss2: ISO from ClinVar PMID:25741868
- Parn: ISO from ClinVar PMID:25741868
- Pars2: ISO from ClinVar PMID:10447505
- Pax1: ISO from ClinVar PMID:25741868
- Pax2 (paired box 2): ISO from ClinVar PMID:21380624
- Pax3 (paired box 3): ISO from ClinVar PMID:24033266
- Pax5: ISO from ClinVar PMID:25741868
- Pax6: ISO from ClinVar PMID:10887930
- Pax8: ISO from ClinVar PMID:25741868
- Pax9: ISO from ClinVar PMID:28492532
- Pbx1: ISO from ClinVar PMID:25741868
- Pc: ISO from ClinVar PMID:17576681
- Pcbd1: ISO from ClinVar PMID:25741868
- Pcbp1: ISO from ClinVar PMID:25741868
- Pcca: ISO from ClinVar PMID:25741868
- Pccb: ISO from ClinVar PMID:25741868
- Pcdh12: ISO from ClinVar PMID:28492532
- Pcdh15: ISO from ClinVar PMID:24033266
- Pcdh19: ISO from ClinVar PMID:18234694
- Pcgf2: ISO from ClinVar PMID:25533962
- Pck1: ISO from ClinVar PMID:25741868
- Pclo: ISO from ClinVar PMID:28492532
- Pcnt: ISO from ClinVar PMID:18174396
- Pcyt1a: ISO from ClinVar PMID:28492532
- Pcyt2: ISO from ClinVar PMID:25741868
- Pdcd10 (programmed cell death 10): ISO from ClinVar PMID:24689081
- Pde2a: ISO from ClinVar PMID:25741868
- Pde3a: ISO from ClinVar PMID:25741868
- Pde4d: ISO from ClinVar PMID:25741868
- Pde6a: ISO from ClinVar PMID:22128245
- Pde6b: ISO from ClinVar PMID:28492532
- Pde6c: ISO from ClinVar PMID:28492532
- Pde8b: ISO from ClinVar PMID:28492532
- Pdgfb (platelet derived growth factor subunit B): ISO from ClinVar PMID:25741868
- Pdgfrb: ISO from ClinVar PMID:12181311
- Pdha1: ISO from ClinVar PMID:10375397
- Pdhb: ISO from ClinVar PMID:25741868
- Pdhx: ISO from ClinVar PMID:16904023
- Pdss1: ISO from ClinVar PMID:25741868
- Pdss2: ISO from ClinVar PMID:25741868
- Pdzd7: ISO from ClinVar PMID:20440071
- Pepd: ISO from ClinVar PMID:25741868
- Pex1: ISO from ClinVar PMID:10447258
- Pex10: ISO from ClinVar PMID:10862081; ISO from ClinVar PMID:25741868
- Pex11b: ISO from ClinVar PMID:28492532
- Pex12 (peroxisomal biogenesis factor 12): ISO from ClinVar PMID:28492532
- Pex13: ISO from ClinVar PMID:28492532
- Pex14: ISO from ClinVar PMID:25741868
- Pex16: ISO from ClinVar PMID:25741868
- Pex19: ISO from ClinVar PMID:25741868
- Pex2: ISO from ClinVar PMID:10652207
- Pex26: ISO from ClinVar PMID:25741868
- Pex3: ISO from ClinVar PMID:28492532
- Pex5: ISO from ClinVar PMID:17576681
- Pex6: ISO from ClinVar PMID:10408779
- Pex7: ISO from ClinVar PMID:25741868
- Pfkm: ISO from ClinVar PMID:25741868
- Pgap1: ISO from ClinVar PMID:17711852
- Pgap2: ISO from ClinVar PMID:25741868
- Pgap3: ISO from ClinVar PMID:2443911
- Pgk1: ISO from ClinVar PMID:25741868
- Pgm1: ISO from ClinVar PMID:19625727
- Pgm3: ISO from ClinVar PMID:25741868
- Phex: ISO from ClinVar PMID:25741868
- Phf21a: ISO from ClinVar PMID:25741868
- Phf6: ISO from ClinVar PMID:12415272
- Phgdh: ISO from ClinVar PMID:22393170
- Phip: ISO from ClinVar PMID:25741868
- Phka1: ISO from ClinVar PMID:25741868
- Phka2: ISO from ClinVar PMID:10330341
- Phkb: ISO from ClinVar PMID:25741868
- Phkg2: ISO from ClinVar PMID:28492532
- Phyh: ISO from ClinVar PMID:28492532
- Pibf1: ISO from ClinVar PMID:25741868
- Pidd1: ISO from ClinVar PMID:25741868
- Piezo1: ISO from ClinVar PMID:25741868
- Piezo2: ISO from ClinVar PMID:24726473
- Piga: ISO from ClinVar PMID:10087994
- Pigb: ISO from ClinVar PMID:25961944
- Pigg: ISO from ClinVar PMID:25741868
- Pigk: ISO from ClinVar PMID:25741868
- Pigl: ISO from ClinVar PMID:25741868
- Pigm: ISO from ClinVar PMID:25741868
- Pign: ISO from ClinVar PMID:16199547
- Pigo: ISO from ClinVar PMID:22683086
- Pigp: ISO from ClinVar PMID:28492532
- Pigq: ISO from ClinVar PMID:16199547
- Pigt: ISO from ClinVar PMID:25741868
- Pigv: ISO from ClinVar PMID:21739589
- Pik3ca: ISO from ClinVar PMID:15520168; ISO from ClinVar PMID:15930273
- Pik3cd: ISO from ClinVar PMID:25741868
- Pik3r1: ISO from ClinVar PMID:25741868
- Pik3r2: ISO from ClinVar PMID:28492532
- Pikfyve: ISO from ClinVar PMID:25741868
- Pink1: ISO from ClinVar PMID:28492532
- Pip5k1c: ISO from ClinVar PMID:25741868
- Pisd: ISO from ClinVar PMID:28492532
- Pitx2: ISO from ClinVar PMID:28492532
- Pjvk: ISO from ClinVar PMID:25741868
- Pkd1: ISO from ClinVar PMID:10200984; ISO from ClinVar PMID:11012875
- Pkd1l1: ISO from ClinVar PMID:25741868
- Pkd2 (polycystin 2, transient receptor potential cation channel): ISO from ClinVar PMID:10835625
- Pkdcc: ISO from ClinVar PMID:28492532
- Pkhd1: ISO from ClinVar PMID:11898128; ISO from ClinVar PMID:11919560; ISO from ClinVar PMID:15108281
- Pklr (pyruvate kinase L/R): ISO from ClinVar PMID:10087985
- Pkp1: ISO from ClinVar PMID:25741868
- Pla2g6: ISO from ClinVar PMID:16783378
- Plaa: ISO from ClinVar PMID:16199547
- Plcb1: ISO from ClinVar PMID:18414213
- Plcb4: ISO from ClinVar PMID:25741868
- Plce1: ISO from ClinVar PMID:25741868
- Plcg2: ISO from ClinVar PMID:25741868
- Pld1: ISO from ClinVar PMID:25741868
- Plec: ISO from ClinVar PMID:24033266; ISO from ClinVar PMID:25741868
- Plekhg5: ISO from ClinVar PMID:16199547
- Plg: ISO from ClinVar PMID:25741868
- Plk4: ISO from ClinVar PMID:28492532
- Plod2: ISO from ClinVar PMID:25741868
- Plod3: ISO from ClinVar PMID:17576681
- Plpbp (pyridoxal phosphate binding protein): ISO from ClinVar PMID:28492532
- Pls3: ISO from ClinVar PMID:28492532
- Plvap: ISO from ClinVar PMID:28492532
- Pmm2: ISO from ClinVar PMID:10386614
- Pmp22: ISO from ClinVar PMID:10078969
- Pmpca: ISO from ClinVar PMID:26657514
- Pmpcb: ISO from ClinVar PMID:25741868
- Pmvk (phosphomevalonate kinase): ISO from ClinVar PMID:25741868
- Pnkd: ISO from ClinVar PMID:28492532
- Pnkp: ISO from ClinVar PMID:10446192
- Pnp: ISO from ClinVar PMID:28492532
- Pnpla1: ISO from ClinVar PMID:28492532
- Pnpla2: ISO from ClinVar PMID:16199547
- Pnpla6: ISO from ClinVar PMID:25133958
- Pnpla8: ISO from ClinVar PMID:25741868
- Pnpo (pyridoxamine 5'-phosphate oxidase): ISO from ClinVar PMID:15182361
- Pnpt1: ISO from ClinVar PMID:11080643; ISO from ClinVar PMID:23084291
- Poc1a (POC1 centriolar protein A): ISO from ClinVar PMID:25741868
- Podxl: ISO from ClinVar PMID:25741868
- Poglut1: ISO from ClinVar PMID:25741868
- Pogz: ISO from ClinVar PMID:20562864
- Pola1: ISO from ClinVar PMID:28492532
- Polg: ISO from ClinVar PMID:11431686
- Polh: ISO from ClinVar PMID:28492532
- Polr1a: ISO from ClinVar PMID:24153182
- Polr1c: ISO from ClinVar PMID:17576681
- Polr1d: ISO from ClinVar PMID:28492532
- Polr2a: ISO from ClinVar PMID:19344873
- Polr3a: ISO from ClinVar PMID:21855841
- Polr3b: ISO from ClinVar PMID:25339210
- Pomc: ISO from ClinVar PMID:25356970
- Pomgnt1 (protein O-linked mannose N-acetylglucosaminyltransferase 1 (beta 1,2-)): ISO from ClinVar PMID:28492532
- Pomgnt2 (protein O-linked mannose N-acetylglucosaminyltransferase 2 (beta 1,4-)): ISO from ClinVar PMID:25741868
- Pomk: ISO from ClinVar PMID:25741868
- Pomp: ISO from ClinVar PMID:28492532
- Pomt1: ISO from ClinVar PMID:12369018; ISO from ClinVar PMID:25741868
- Pomt2: ISO from ClinVar PMID:15894594
- Pop1: ISO from ClinVar PMID:21455487
- Popdc1: ISO from ClinVar PMID:25741868
- Por: ISO from ClinVar PMID:14758361
- Porcn: ISO from ClinVar PMID:17546030
- Pou1f1: ISO from ClinVar PMID:25741868
- Pou3f3: ISO from ClinVar PMID:1565620
- Pou3f4: ISO from ClinVar PMID:35982127
- Ppa2: ISO from ClinVar PMID:25741868
- Pparg: ISO from ClinVar PMID:25741868
- Ppfibp1: ISO from ClinVar PMID:25741868
- Ppib: ISO from ClinVar PMID:28492532
- Ppm1d: ISO from ClinVar PMID:25741868
- Ppox: ISO from ClinVar PMID:10486317
- Ppp1r12a: ISO from ClinVar PMID:28492532
- Ppp1r13l (protein phosphatase 1, regulatory subunit 13 like): ISO from ClinVar PMID:25741868
- Ppp1r15b: ISO from ClinVar PMID:28492532
- Ppp1r21: ISO from ClinVar PMID:25741868
- Ppp2ca: ISO from ClinVar PMID:31131953
- Ppp2r1a: ISO from ClinVar PMID:25533962
- Ppp2r5d: ISO from ClinVar PMID:19344873
- Ppp3ca (protein phosphatase 3 catalytic subunit alpha): ISO from ClinVar PMID:25741868
- Ppt1: ISO from ClinVar PMID:10191107
- Pqbp1: ISO from ClinVar PMID:21267006
- Prdm12: ISO from ClinVar PMID:25741868
- Prdm13: ISO from ClinVar PMID:28492532
- Prdm16: ISO from ClinVar PMID:24033266
- Prdm6: ISO from ClinVar PMID:25741868
- Prdx1: ISO from ClinVar PMID:28492532
- Prepl: ISO from ClinVar PMID:25741868
- Prf1: ISO from ClinVar PMID:19484379
- Prkcd: ISO from ClinVar PMID:28492532
- Prkcg: ISO from ClinVar PMID:26467025
- Prkcsh: ISO from ClinVar PMID:25741868
- Prkn: ISO from ClinVar PMID:16500134
- Prmt7: ISO from ClinVar PMID:25741868
- Prnp: ISO from ClinVar PMID:10506086
- Proc: ISO from ClinVar PMID:17152060
- Prodh1: ISO from ClinVar PMID:12525555
- Prok2: ISO from ClinVar PMID:17959774
- Prokr2: ISO from ClinVar PMID:11259612
- Prom1 (prominin 1): ISO from ClinVar PMID:28492532
- Prop1: ISO from ClinVar PMID:25741868
- Pros1: ISO from ClinVar PMID:28492532
- Prpf31: ISO from ClinVar PMID:28492532
- Prpf8: ISO from ClinVar PMID:19344873
- Prph2: ISO from ClinVar PMID:25741868
- Prss56: ISO from ClinVar PMID:28492532
- Prune1: ISO from ClinVar PMID:28492532
- Prx: ISO from ClinVar PMID:11133365
- Psap: ISO from ClinVar PMID:1350885
- Psen1: ISO from ClinVar PMID:28492532
- Psen2: ISO from ClinVar PMID:28492532
- Psmb8: ISO from ClinVar PMID:25741868
- Psmc3: ISO from ClinVar PMID:28689658
- Psmd12: ISO from ClinVar PMID:25741868
- Psph: ISO from ClinVar PMID:17576681
- Pstpip1 (proline-serine-threonine phosphatase-interacting protein 1): ISO from ClinVar PMID:25741868
- Ptch1: ISO from ClinVar PMID:16301862
- Ptchd1: ISO from ClinVar PMID:25741868
- Ptdss1: ISO from ClinVar PMID:28492532
- Ptf1a: ISO from ClinVar PMID:28492532
- Pth1r (parathyroid hormone 1 receptor): ISO from ClinVar PMID:25741868
- Pthlh: ISO from ClinVar PMID:20170896
- Ptpn11: ISO from ClinVar PMID:11992261
- Ptpn23: ISO from ClinVar PMID:25741868
- Ptpn4: ISO from ClinVar PMID:25954003
- Ptprc: ISO from ClinVar PMID:25741868
- Pts: ISO from ClinVar PMID:11388593
- Puf60: ISO from ClinVar PMID:18059478
- Pum1: ISO from ClinVar PMID:25741868
- Pura: ISO from ClinVar PMID:12818205
- Pus1: ISO from ClinVar PMID:25741868
- Pus7: ISO from ClinVar PMID:25741868
- Pxdn (peroxidasin): ISO from ClinVar PMID:25741868
- Pycr1: ISO from ClinVar PMID:16233902
- Pycr2: ISO from ClinVar PMID:28492532
- Pygl: ISO from ClinVar PMID:25741868
- Pygm: ISO from ClinVar PMID:25741863
- Pyroxd1: ISO from ClinVar PMID:28492532
- Qars1: ISO from ClinVar PMID:17576681
- Qdpr: ISO from ClinVar PMID:25741868
- Qrich1: ISO from ClinVar PMID:25741868
- Qrsl1: ISO from ClinVar PMID:28492532
- Rab11b: ISO from ClinVar PMID:25741868
- Rab18: ISO from ClinVar PMID:28492532
- Rab23: ISO from ClinVar PMID:27872624
- Rab3gap1: ISO from ClinVar PMID:18414213
- Rab3gap2: ISO from ClinVar PMID:25741868
- Rab5c: ISO from ClinVar PMID:25741868
- Rab7a: ISO from ClinVar PMID:25741868
- Rac1: ISO from ClinVar PMID:10462759
- Rac3: ISO from ClinVar PMID:35106783
- Rad21: ISO from ClinVar PMID:17576681
- Rad51: ISO from ClinVar PMID:22305526
- Rad54l: ISO from ClinVar PMID:25741868
- Raf1: ISO from ClinVar PMID:17603482
- Rag1: ISO from ClinVar PMID:28492532
- Rag2: ISO from ClinVar PMID:28492532
- Rai1 (retinoic acid induced 1): ISO from ClinVar PMID:12652298
- Rala: ISO from ClinVar PMID:28492532
- Ralgapa1: ISO from ClinVar PMID:25741868
- Rapsn: ISO from ClinVar PMID:25741868
- Rara (retinoic acid receptor, alpha): ISO from ClinVar PMID:15193451
- Rarb: ISO from ClinVar PMID:14973393
- Rars1: ISO from ClinVar PMID:25741868
- Rars2: ISO from ClinVar PMID:10447505
- Rasgrp2: ISO from ClinVar PMID:28492532
- Rax: ISO from ClinVar PMID:25741868
- Rbbp8: ISO from ClinVar PMID:25741868
- Rbck1: ISO from ClinVar PMID:23104095
- Rbfox1 (RNA binding fox-1 homolog 1): ISO from ClinVar PMID:25741868
- Rbfox2: ISO from ClinVar PMID:28492532
- Rbm10: ISO from ClinVar PMID:15853797
- Rbm8a: ISO from ClinVar PMID:20301781
- Rbp3: ISO from ClinVar PMID:28492532
- Rbp4: ISO from ClinVar PMID:28492532
- Rbpj: ISO from ClinVar PMID:28492532
- Rdx: ISO from ClinVar PMID:24033266
- Recql4: ISO from ClinVar PMID:10319867
- Reep1: ISO from ClinVar PMID:16826527
- Reep2: ISO from ClinVar PMID:25741868
- Reln: ISO from ClinVar PMID:10973257
- Ren: ISO from ClinVar PMID:25741868
- Rere: ISO from ClinVar PMID:25741868
- Rest: ISO from ClinVar PMID:25741868
- Retreg1: ISO from ClinVar PMID:25741868
- Rft1: ISO from ClinVar PMID:25741868
- Rfx3: ISO from ClinVar PMID:25741868
- Rfx6: ISO from ClinVar PMID:25741868
- Rfxank: ISO from ClinVar PMID:10803838
- Rgs9: ISO from ClinVar PMID:28492532
- Rhbdf2: ISO from ClinVar PMID:25741868
- Rhobtb2: ISO from ClinVar PMID:25741868
- Rhog: ISO from ClinVar PMID:9614181
- Rig1 (RNA sensor RIG-1): ISO from ClinVar PMID:28492532
- Rin2: ISO from ClinVar PMID:25741868
- Ripk1: ISO from ClinVar PMID:28492532
- Rit1: ISO from ClinVar PMID:23791108
- Rlim: ISO from ClinVar PMID:25644381
- Rmnd1 (required for meiotic nuclear division 1 homolog): ISO from ClinVar PMID:17576681
- Rnaseh1: ISO from ClinVar PMID:25741868
- Rnaseh2a: ISO from ClinVar PMID:25741868
- Rnaseh2b: ISO from ClinVar PMID:16845400
- Rnaseh2c: ISO from ClinVar PMID:17576681
- Rnf168: ISO from ClinVar PMID:28492532
- Rnf170: ISO from ClinVar PMID:25741868
- Rnf216: ISO from ClinVar PMID:28492532
- Robo1: ISO from ClinVar PMID:25741868
- Robo2 (roundabout guidance receptor 2): ISO from ClinVar PMID:25741868
- Robo3: ISO from ClinVar PMID:25741868
- Rogdi: ISO from ClinVar PMID:28492532
- Ror2: ISO from ClinVar PMID:18252861
- Rorb: ISO from ClinVar PMID:25356972
- Rorc: ISO from ClinVar PMID:28492532
- Rp1: ISO from ClinVar PMID:11527933
- Rp1l1: ISO from ClinVar PMID:25741868
- Rp2: ISO from ClinVar PMID:28492532
- Rpe65: ISO from ClinVar PMID:25741868
- Rpgrip1: ISO from ClinVar PMID:25741868
- Rpgrip1l: ISO from ClinVar PMID:25741868
- Rpia: ISO from ClinVar PMID:25741868; ISO from ClinVar PMID:28492532
- Rpl10: ISO from ClinVar PMID:25316788
- Rps29: ISO from ClinVar PMID:28492532
- Rps6ka3: ISO from ClinVar PMID:10094187
- Rpusd3: ISO from ClinVar PMID:25356970
- Rras2: ISO from ClinVar PMID:28492532
- Rrm2b: ISO from ClinVar PMID:25741868
- Rs1: ISO from ClinVar PMID:28492532
- Rsph3: ISO from ClinVar PMID:28492532
- Rspo1: ISO from ClinVar PMID:28492532
- Rspry1: ISO from ClinVar PMID:28492532
- Rtn2: ISO from ClinVar PMID:25741868
- Rtn4ip1: ISO from ClinVar PMID:25741868
- Rttn: ISO from ClinVar PMID:22939636
- Runx1: ISO from ClinVar PMID:12172547
- Runx2: ISO from ClinVar PMID:28492532
- Rxylt1 (ribitol xylosyltransferase 1): ISO from ClinVar PMID:25741868
- Ryr1: ISO from ClinVar PMID:10051009
- Ryr3: ISO from ClinVar PMID:10664581
- S1pr2: ISO from ClinVar PMID:28492532
- Sacs: ISO from ClinVar PMID:18465152
- Sag: ISO from ClinVar PMID:28492532
- Sall1: ISO from ClinVar PMID:12915476
- Sall4: ISO from ClinVar PMID:25741868
- Samd9: ISO from ClinVar PMID:16960814
- Samd9l: ISO from ClinVar PMID:25741868
- Samhd1: ISO from ClinVar PMID:16199547
- Sar1b: ISO from ClinVar PMID:25741868
- Sash1: ISO from ClinVar PMID:25741868
- Satb1: ISO from ClinVar PMID:25741868
- Satb2: ISO from ClinVar PMID:12915443
- Sbds: ISO from ClinVar PMID:12496757
- Sbf2 (SET binding factor 2): ISO from ClinVar PMID:12687498
- Scaf4: ISO from ClinVar PMID:32730804
- Scamp5 (secretory carrier membrane protein 5): ISO from ClinVar PMID:25741868
- Scaper: ISO from ClinVar PMID:25741868
- Scarb2: ISO from ClinVar PMID:25088547
- Scarf2: ISO from ClinVar PMID:25741868
- Scn11a: ISO from ClinVar PMID:17576681
- Scn1a: ISO from ClinVar PMID:10742094; ISO from ClinVar PMID:11254444
- Scn2a: ISO from ClinVar PMID:11371648
- Scn3a: ISO from ClinVar PMID:24157691
- Scn4a: ISO from ClinVar PMID:10851391; ISO from ClinVar PMID:15389891
- Scn5a: ISO from ClinVar PMID:10471492
- Scn8a: ISO from ClinVar PMID:10798388
- Scn9a: ISO from ClinVar PMID:10514109; ISO from ClinVar PMID:17576681
- Scnn1a: ISO from ClinVar PMID:25741868
- Scnn1b: ISO from ClinVar PMID:25741868
- Scnn1g: ISO from ClinVar PMID:25741868
- Sco1: ISO from ClinVar PMID:25741868
- Scube3 (signal peptide, CUB domain and EGF like domain containing 3): ISO from ClinVar PMID:25741868
- Scyl1 (SCY1 like pseudokinase 1): ISO from ClinVar PMID:25741868
- Sdccag8: ISO from ClinVar PMID:20835237
- Sdhaf1 (succinate dehydrogenase complex assembly factor 1): ISO from ClinVar PMID:28492532
- Sdr9c7: ISO from ClinVar PMID:25741868
- Sec23b: ISO from ClinVar PMID:25741868
- Sec24d: ISO from ClinVar PMID:16199547
- Sec63 (SEC63 protein translocation regulator): ISO from ClinVar PMID:20095989
- Selenon: ISO from ClinVar PMID:12192640
- Sema3a: ISO from ClinVar PMID:28492532
- Sema6b: ISO from ClinVar PMID:25741868
- Sepsecs: ISO from ClinVar PMID:17576681
- Septin9: ISO from ClinVar PMID:16186812
- Serac1: ISO from ClinVar PMID:17576681
- Serpina1 (serpin family A member 1): ISO from ClinVar PMID:10194472
- Serpina6: ISO from ClinVar PMID:25741868
- Serpinb7: ISO from ClinVar PMID:28492532

Disease: genetic disease
A disease that has material basis in genetic variations in the human genome.
Identifier: DOID:630
Synonyms: genetic diseases; Genetic Disorder; genetic disorders; Hereditary Disease; Hereditary Diseases; HEREDITARY DISORDER
Parent terms: is a Congenital, Hereditary, and Neonatal Diseases and Abnormalities
Child terms with annotated genes: desquamative interstitial pneumonia (1); monogenic disease (4763); hereditary lymphedema (20); telomere biology disorder (1); progressive familial intrahepatic cholestasis (14); chromosomal disease (381); adrenocorticotropic hormone deficiency (2); familial hypertrophic cardiomyopathy (83); polygenic disease (141); Cenani-Lenz syndactyly syndrome (1); advanced sleep phase syndrome 3 (1); frontotemporal dementia and/or amyotrophic lateral sclerosis 3 (1); frontotemporal dementia and/or amyotrophic lateral sclerosis 4 (2); atrial heart septal defect 3 (1); atrial heart septal defect 4 (1); cataract 27 (2); brachydactyly type B1 (1); brachydactyly type E1 (2); brachydactyly type B2 (1); brachydactyly type E2 (1); brachydactyly type A1C (1); brachydactyly type A1D (1); thalassemia (120); primary hypertrophic osteoarthropathy (2); Marfan syndrome (98); Kallmann syndrome (12); inherited metabolic disorder (3038); BOCKENHEIMER SYNDROME (1); Nervous System Heredodegenerative Disorders (1218); Familial Dysalbuminemic Hyperthyroxinemia (1); Hereditary Eye Diseases (617); Aquaporin 1 Deficiency (1); Familial Hemophagocytic Lymphohistiocytoses (9); Familial Mixed Cryoglobulinemia (1); Sacral Agenesis with Vertebral Anomalies (1); Laminopathies (47); Congenital Hepatic Fibrosis (5); Nonimmune Chronic Idiopathic Neutropenia, Adult (2); Hereditary Neoplastic Syndromes (615); Genetic Skin Diseases (730); Familial Cirrhosis (1); Dwarfism (845); Congenital Pain Insensitivity (21)
